GO term: positive regulation of immature T cell proliferation
Species: Rattus norvegicus
Database: Gene Ontology annotations
Description: Any process that activates or increases the frequency, rate or extent of immature T cell proliferation.
Identifier: GO:0033091
Parent terms: is a regulation of immature T cell proliferation; is a positive regulation of T cell proliferation
Regulates: positively regulates immature T cell proliferation
Child terms with annotated genes: positive regulation of immature T cell proliferation in thymus (5)
Aspect: biological process
Evidence codes: ISO sequence orthology

Genes annotated directly (1):
- Ripk2 (receptor-interacting serine-threonine kinase 2): acts upstream of or within, ISO

Further genes annotated to more specific terms (5):
Bmi1, Foxp3, Il1a, Il1b, Shh
